Phenotype: Abnormal EKG
Species: Homo sapiens
Database: Human Phenotype Ontology gene annotations
Description: Abnormal rhythm of the heart.
Identifier: HP:0003115
Synonyms: Abnormal ECG; Abnormal electrocardiogram; EKG abnormality
Parent terms: is a Abnormality of cardiovascular system electrophysiology
Child terms with annotated genes: Abnormal T-wave (29); Abnormal ST segment (40); J wave (1); Abnormal U wave (5); Abnormal QRS complex (12); Abnormal QT interval (65); Abnormal PR interval (20); Abnormal P wave (6); Abnormal ventricular axis (7); Epsilon wave (2)

Genes with this phenotype in their diseases (22):
- BRAF (B-Raf proto-oncogene, serine/threonine kinase): Noonan syndrome (ORPHA:648, very frequent)
- CBL (Cbl proto-oncogene): Noonan syndrome (ORPHA:648, very frequent)
- DBH (dopamine beta-hydroxylase): Dopamine beta-hydroxylase deficiency (ORPHA:230, occasional)
- DMD (dystrophin): Becker muscular dystrophy (OMIM:300376); Duchenne muscular dystrophy (OMIM:310200)
- DYSF (dysferlin): Dysferlin-related limb-girdle muscular dystrophy R2 (ORPHA:268, occasional)
- FXN (frataxin): Friedreich ataxia 1 (OMIM:229300); Friedreich ataxia 2 (OMIM:601992); Friedreich ataxia (ORPHA:95, frequent)
- KRAS (KRas proto-oncogene, GTPase): Noonan syndrome (ORPHA:648, very frequent)
- LZTR1 (leucine zipper like post translational regulator 1): Noonan syndrome (ORPHA:648, very frequent)
- MRAS (muscle RAS oncogene homolog): Noonan syndrome (ORPHA:648, very frequent)
- NEU1 (neuraminidase 1): Congenital sialidosis type 2 (ORPHA:93400, very rare)
- NRAS (NRAS proto-oncogene, GTPase): Noonan syndrome (ORPHA:648, very frequent)
- PTPN11 (protein tyrosine phosphatase non-receptor type 11): Noonan syndrome (ORPHA:648, very frequent)
- RAF1 (Raf-1 proto-oncogene, serine/threonine kinase): Noonan syndrome (ORPHA:648, very frequent)
- RASA2 (RAS p21 protein activator 2): Noonan syndrome (ORPHA:648, very frequent)
- RIT1 (Ras like without CAAX 1): Noonan syndrome (ORPHA:648, very frequent)
- RRAS (RAS related): Noonan syndrome (ORPHA:648, very frequent)
- RRAS2 (RAS related 2): Noonan syndrome (ORPHA:648, very frequent)
- SOS1 (SOS Ras/Rac guanine nucleotide exchange factor 1): Noonan syndrome (ORPHA:648, very frequent)
- SOS2 (SOS Ras/Rho guanine nucleotide exchange factor 2): Noonan syndrome (ORPHA:648, very frequent)
- SPRED2 (sprouty related EVH1 domain containing 2): Noonan syndrome (ORPHA:648, very frequent)
- TANGO2 (transport and golgi organization 2 homolog): Recurrent metabolic encephalomyopathic crises-rhabdomyolysis-cardiac arrhythmia-intellectual disability syndrome (ORPHA:480864, very frequent)
- TTR (transthyretin): ATTRV122I amyloidosis (ORPHA:85451, very frequent)

Genes in whose patients this phenotype was looked for and not seen (3):
- CACHD1 (cache domain containing 1): Davis-Wells syndrome (OMIM:621566, 0/6)
- COL6A1 (collagen type VI alpha 1 chain): Bethlem myopathy 1A (OMIM:158810, 0/1)
- DSC3 (desmocollin 3): hereditary hypotrichosis with recurrent skin vesicles (OMIM:613102, 0/4)

Further genes annotated to more specific terms (124):
- ABCC9 (ATP binding cassette subfamily C member 9)
- ACADVL (acyl-CoA dehydrogenase very long chain)
- ACTC1 (actin alpha cardiac muscle 1)
- ADAMTS10 (ADAM metallopeptidase with thrombospondin type 1 motif 10)
- ADAMTS17 (ADAM metallopeptidase with thrombospondin type 1 motif 17)
- AKAP9 (A-kinase anchoring protein 9)
- ALG10B (ALG10 alpha-1,2-glucosyltransferase B)
- ALPK3 (alpha kinase 3)
- ANK2 (ankyrin 2)
- ATP1A2 (ATPase Na+/K+ transporting subunit alpha 2)
- ATP1A3 (ATPase Na+/K+ transporting subunit alpha 3)
- BPTF (bromodomain PHD finger transcription factor)
- BRF1 (BRF1 general transcription factor IIIB subunit)
- CACNA1A (calcium voltage-gated channel subunit alpha1 A)
- CACNA1C (calcium voltage-gated channel subunit alpha1 C)
- CACNA1S (calcium voltage-gated channel subunit alpha1 S)
- CACNA2D1 (calcium voltage-gated channel auxiliary subunit alpha2delta 1)
- CACNB2 (calcium voltage-gated channel auxiliary subunit beta 2)
- CALM1 (calmodulin 1)
- CALM2 (calmodulin 2)
- CALM3 (calmodulin 3)
- CAV3 (caveolin 3)
- CAVIN1 (caveolae associated protein 1)
- CDC73 (cell division cycle 73)
- CDKN1B (cyclin dependent kinase inhibitor 1B)
- CDKN2B (cyclin dependent kinase inhibitor 2B)
- CITED2 (Cbp/p300 interacting transactivator with ED-rich tail 2)
- CLCNKB (chloride voltage-gated channel Kb)
- DCAF17 (DDB1 and CUL4 associated factor 17)
- DNAJC19 (DnaJ heat shock protein family (Hsp40) member C19)
- DOHH (deoxyhypusine hydroxylase)
- DPAGT1 (dolichyl-phosphate N-acetylglucosaminephosphotransferase 1)
- DSG2 (desmoglein 2)
- DST (dystonin)
- EMD (emerin)
- FBN1 (fibrillin 1)
- FLNC (filamin C)
- GAA (alpha glucosidase)
- GABRA3 (gamma-aminobutyric acid type A receptor subunit alpha3)
- GATA4 (GATA binding protein 4)
- GATA6 (GATA binding protein 6)
- GJA5 (gap junction protein alpha 5)
- GMPPB (GDP-mannose pyrophosphorylase B)
- GNAS (GNAS complex locus)
- GNB5 (G protein subunit beta 5)
- GPC3 (glypican 3)
- GPC4 (glypican 4)
- GPD1L (glycerol-3-phosphate dehydrogenase 1 like)
- GYG1 (glycogenin 1)
- GYS1 (glycogen synthase 1)
- HADH (hydroxyacyl-CoA dehydrogenase)
- HCN4 (hyperpolarization activated cyclic nucleotide gated potassium channel 4)
- IRX5 (iroquois homeobox 5)
- JUP (junction plakoglobin)
- KCNA5 (potassium voltage-gated channel subfamily A member 5)
- KCND3 (potassium voltage-gated channel subfamily D member 3)
- KCNE1 (potassium voltage-gated channel subfamily E regulatory subunit 1)
- KCNE2 (potassium voltage-gated channel subfamily E regulatory subunit 2)
- KCNE3 (potassium voltage-gated channel subfamily E regulatory subunit 3)
- KCNE5 (potassium voltage-gated channel subfamily E regulatory subunit 5)
- KCNH2 (potassium voltage-gated channel subfamily H member 2)
- KCNJ18 (potassium inwardly rectifying channel subfamily J member 18)
- KCNJ2 (potassium inwardly rectifying channel subfamily J member 2)
- KCNJ5 (potassium inwardly rectifying channel subfamily J member 5)
- KCNJ8 (potassium inwardly rectifying channel subfamily J member 8)
- KCNQ1 (potassium voltage-gated channel subfamily Q member 1)
- LAMP2 (lysosome associated membrane protein 2)
- LMNA (lamin A/C)
- LTBP2 (latent transforming growth factor beta binding protein 2)
- MECP2 (methyl-CpG binding protein 2)
- MEN1 (menin 1)
- MT-CYB (mitochondrially encoded cytochrome b)
- MT-TL2 (mitochondrially encoded tRNA leucine 2 (CUN))
- MTFMT (mitochondrial methionyl-tRNA formyltransferase)
- MYH6 (myosin heavy chain 6)
- MYH7 (myosin heavy chain 7)
- MYL2 (myosin light chain 2)
- MYL3 (myosin light chain 3)
- NKX2-5 (NK2 homeobox 5)
- NPPA (natriuretic peptide A)
- NRAP (nebulin related anchoring protein)
- OAS2 (2'-5'-oligoadenylate synthetase 2)
- PHOX2B (paired like homeobox 2B)
- PKP2 (plakophilin 2)
- PLXND1 (plexin D1)
- POLG (DNA polymerase gamma, catalytic subunit)
- PRKAG2 (protein kinase AMP-activated non-catalytic subunit gamma 2)
- PSMD12 (proteasome 26S subunit, non-ATPase 12)
- RANGRF (RAN guanine nucleotide release factor)
- RHOBTB2 (Rho related BTB domain containing 2)
- RNU6ATAC (RNA, U6atac small nuclear)
- RYR1 (ryanodine receptor 1)
- SAA1 (serum amyloid A1)
- SCN10A (sodium voltage-gated channel alpha subunit 10)
- SCN1B (sodium voltage-gated channel beta subunit 1)
- SCN2A (sodium voltage-gated channel alpha subunit 2)
- SCN2B (sodium voltage-gated channel beta subunit 2)
- SCN3B (sodium voltage-gated channel beta subunit 3)
- SCN4B (sodium voltage-gated channel beta subunit 4)
- SCN5A (sodium voltage-gated channel alpha subunit 5)
- SCNN1A (sodium channel epithelial 1 subunit alpha)
- SEMA3A (semaphorin 3A)
- SLC12A3 (solute carrier family 12 member 3)
- SLC1A3 (solute carrier family 1 member 3)
- SLC2A1 (solute carrier family 2 member 1)
- SLC4A3 (solute carrier family 4 member 3)
- SLC6A8 (solute carrier family 6 member 8)
- SLMAP (sarcolemma associated protein)
- SNTA1 (syntrophin alpha 1)
- SOX17 (SRY-box transcription factor 17)
- SRY (sex determining region Y)
- STX16 (syntaxin 16)
- SVIL (supervillin)
- TAFAZZIN (tafazzin, phospholipid-lysophospholipid transacylase)
- TBX20 (T-box transcription factor 20)
- TECRL (trans-2,3-enoyl-CoA reductase like)
- TFR2 (transferrin receptor 2)
- TGFB3 (transforming growth factor beta 3)
- TLL1 (tolloid like 1)
- TMEM43 (transmembrane protein 43)
- TNNC1 (troponin C1, slow skeletal and cardiac type)
- TNNI3K (TNNI3 interacting kinase)
- TNNT2 (troponin T2, cardiac type)
- TRPM4 (transient receptor potential cation channel subfamily M member 4)
